UDP-glycosyltransferase activity
Candida tropicalis MYA-3404, Gene Ontology annotations

Catalysis of the transfer of a glycosyl group from a UDP-sugar to a small hydrophobic molecule.

Identifier: GO:0008194
Parent terms: is a glycosyltransferase activity
Child terms with annotated genes: acetylglucosaminyltransferase activity (7); UDP-glucosyltransferase activity (9)
Aspect: molecular function
Evidence codes: IEA electronic annotation

Genes annotated directly (1):
- GPI19 (phosphatidylinositol N-acetylglucosaminyltransferase): enables, IEA

Further genes annotated to more specific terms (16):
KRE5, CHS2, HSX11, TPS1, GPI1, GPI2, GSL1, GSL2, CHS1, CTRG_04414, CTRG_04661, CHS8, GSY1, UGT51C1, CHS3, CTRG_00942
